MRPL11
Homo sapiens, miEAA, NPInter mature

microRNAs (17):
hsa-miR-320a-3p, hsa-miR-635, hsa-miR-432-3p, hsa-miR-875-3p, hsa-miR-103a-2-5p, hsa-miR-1299, hsa-miR-518c-3p, hsa-miR-320d, hsa-miR-320c, hsa-miR-4303, hsa-miR-1237-3p, hsa-miR-518f-3p, hsa-miR-2276-3p, hsa-miR-519c-3p, hsa-miR-320b, hsa-miR-4429, hsa-miR-744-3p
